Gene set: GOBP_NEGATIVE_REGULATION_OF_WNT_SIGNALING_PATHWAY
Species: Homo sapiens
Database: MSigDB 2026.2.Hs, GO biological process
Description: negative regulation of Wnt signaling pathway
Exact source: GO:0030178

Members (165):
INVS, NKD2, LZTS2, RBX1, NKD1, MIR19B1, SOST, NHERF1, GREM1, TLE7, CTNNBIP1, DDIT3, NFATC4, RBMS3, NLK, SFRP5, SOX13, APC, TMEM278, MIR29B1, MLLT3, CXXC4, SNAI2, TBX18, FRMD8P1,
MIR665, SFRP1, HDAC1, KCTD1, RACK1, SOX10, FRZB, OTUD5, FUZ, TRABD2A, BICC1, APCDD1, FZD6, HECW1, NXN, TLE6, WNT11, WWOX, CDON, TMEM88, TMEM170B, TLE5, IGFBP2, DKK3, APOE,
CTNNB1, AXIN2, MAD2L2, STK3, MIR212, JADE1, NPHP3, CYLD, TCF7L2, DKK1, C12orf43, PTPRO, SFRP4, MIR29C, GSK3A, CSNK1A1L, WWTR1, CITED1, ALPK2, VGLL4, GRB10, DAB2IP, TMEM64, LATS2, DKK2,
FRMD8, SMAD4, SOX2, MDK, BMP2, PFDN5, WNT5A, TAX1BP3, RNF43, SDHAF2, IGFBP4, SHISA6, SCYL2, GSK3B, TLE1, LATS1, RUVBL2, EGR1, SFRP2, LRP4, IGFBP1, STK4, TLE3, AMER2, NKX2-5,
DKK4, SOX30, HMGXB4, APCDD1L, MESP1, PPP2CA, PRICKLE1, MIR1-1, MIR199A1, APC2, HIC1, PTPRU, FERMT1, NPHP4, SOSTDC1, TLE2, RNF213, TSKU, CHD8, SOX17, GLI3, AMER1, AXIN1, DKKL1, LMBR1L,
UBAC2, DACT3, PPP2R3A, DRAXIN, EMD, LRP1, MDFI, TPBG, SHISA2, TPBGL, CAV1, CCDC88C, NFATC1, CSNK1A1, IGFBP6, MEST, DAB2, NOTUM, TMEM196, DACT1, MIR203A, CBY1, TMEM131L, WIF1, MIR498,
NPPA, SIAH2, SOX9, ZNRF3, NOG, TLE4, TRABD2B, LIMD1, MCC, KREMEN1, AMFR, PRKN, GLI1, APP, STK11
